# negative regulation of striated muscle tissue development (GO:0045843)

Organism: Rattus norvegicus
Source: miEAA, GO Annotations indirect mature

microRNAs (7):
rno-miR-124-3p, rno-miR-376b-5p, rno-miR-206-3p, rno-miR-134-5p, rno-miR-10b-5p, rno-miR-203a-3p, rno-let-7d-5p
